Organism: Homo sapiens
Source: TransmiR v3, ChIP-seq

Level 1: binding at a predicted promoter (4):
hsa-mir-6724-3, hsa-mir-12136, hsa-mir-10396a, hsa-mir-3648-2

Transcription factor: RIOK2 (RIO kinase 2)
